Organism: Danio rerio
Source: FishEnrichr library GO Molecular Function 2018
Set type: genes annotated to a Gene Ontology molecular function

Genes (56):
- abcb10 (ATP binding cassette subfamily B member 10)
- cdc50c (Cdc50 family member C)
- atp11c (ATPase phospholipid transporting 11C (ATP11C blood group))
- abca3b (ATP binding cassette subfamily A member 3b)
- atp8b5a (ATPase phospholipid transporting 8B5a)
- abcc2 (ATP binding cassette subfamily C member 2)
- abcg4a (ATP binding cassette subfamily G member 4a)
- tmem30b (transmembrane protein 30B)
- cdc50aa (cell division cycle 50 P4-ATPase accessory subunit Aa)
- tap2a (transporter associated with antigen processing, subunit type a)
- atp8a2 (ATPase phospholipid transporting 8A2)
- abcg2d (ATP binding cassette subfamily G member 2 (JR blood group))
- abca12 (ATP binding cassette subfamily A member 12)
- abcc5 (ATP binding cassette subfamily C member 5)
- abcc10 (ATP binding cassette subfamily C member 10)
- atp10b (ATPase phospholipid transporting 10B)
- abcc4 (ATP binding cassette subfamily C member 4 (PEL blood group))
- abcb8 (ATP binding cassette subfamily B member 8)
- abcc6b
- abcg2c (ATP-binding cassette, sub-family G (WHITE), member 2c)
- abca1b (ATP binding cassette subfamily A member 1b)
- atp10a (ATPase phospholipid transporting 10A)
- tap2t (transporter associated with antigen processing, subunit type t, teleost specific)
- si:dkey-211e20
- abcc6a (ATP binding cassette subfamily C member 6a)
- cftr (CF transmembrane conductance regulator)
- abcc3 (ATP-binding cassette, sub-family C (CFTR/MRP), member 3)
- abca7 (ATP binding cassette subfamily A member 7)
- atp10d (ATPase phospholipid transporting 10D)
- atp8b1 (ATPase phospholipid transporting 8B1)
- abcc13 (ATP binding cassette subfamily C member 13)
- abcg1 (ATP binding cassette subfamily G member 1)
- abcb9 (ATP binding cassette subfamily B member 9)
- abcc12 (ATP binding cassette subfamily C member 12)
- abcc8b (ATP binding cassette subfamily C member 8b)
- cdc50ab (cell division cycle 50 P4-ATPase accessory subunit Ab)
- abcg2a (ATP-binding cassette, sub-family G (WHITE), member 2a)
- atp8b3 (ATPase phospholipid transporting 8B3)
- atp8a1 (ATPase phospholipid transporting 8A1)
- abcc8 (ATP binding cassette subfamily C member 8)
- abcg5 (ATP binding cassette subfamily G member 5)
- abca2 (ATP binding cassette subfamily A member 2)
- atp9b (ATPase phospholipid transporting 9B)
- abcc1 (ATP binding cassette subfamily C member 1 (ABCC1 blood group))
- abca4b (ATP binding cassette subfamily A member 4b)
- tap1 (transporter 1, ATP-binding cassette, sub-family B (MDR/TAP))
- abcg8 (ATP binding cassette subfamily G member 8)
- abca1a (ATP binding cassette subfamily A member 1a)
- atp8b2 (ATPase phospholipid transporting 8B2)
- abca5 (ATP binding cassette subfamily A member 5)
- abcg4b (ATP binding cassette subfamily G member 4b)
- abca4a (ATP binding cassette subfamily A member 4a)
- atp11a (ATPase phospholipid transporting 11A)
- abcc9 (ATP binding cassette subfamily C member 9)
- atp8b4 (ATPase phospholipid transporting 8B4)
- abcg2b (ATP-binding cassette, sub-family G (WHITE), member 2b)

Set: ATPase activity, coupled to movement of substances (GO:0043492)
